microRNA set: positive regulation of mesodermal cell differentiation (GO:1905772)
Species: Rattus norvegicus
Database: miEAA, GO Annotations indirect mature

microRNAs (1):
rno-miR-1-3p
